microRNA set: regulation of collateral sprouting of intact axon in response to injury (GO:0048683)
Species: Mus musculus
Database: miEAA, GO Annotations indirect mature

microRNAs (2):
- mmu-miR-15a-5p
- mmu-miR-30e-5p
